Gene set: NAF1
Species: Homo sapiens
Database: Enrichr library BioPlex 2017
Set type: proteins that physically interact with the named protein or belong to its complex
Resource: http://bioplex.hms.harvard.edu/

Genes (10):
- PIP4K2A (phosphatidylinositol-5-phosphate 4-kinase type 2 alpha)
- PES1 (pescadillo ribosomal biogenesis factor 1)
- CAMKV (CaM kinase like vesicle associated)
- FAM9A (family with sequence similarity 9 member A)
- EPB41L5 (erythrocyte membrane protein band 4.1 like 5)
- MDK (midkine)
- BCHE (butyrylcholinesterase)
- EDA (ectodysplasin A)
- SMOC1 (SPARC related modular calcium binding 1)
- DKC1 (dyskerin pseudouridine synthase 1)
